Organism: Drosophila melanogaster
Source: Gene Ontology annotations
Aspect: molecular function
Evidence codes: IBA biological aspect of ancestor; IEA electronic annotation; ISS sequence or structural similarity

Genes annotated directly (1):
- ENGase: enables, IEA; ISS; IBA

GO term: mannosyl-glycoprotein endo-beta-N-acetylglucosaminidase activity
Catalysis of the endohydrolysis of the N,N'-diacetylchitobiosyl unit in high-mannose glycopeptides and glycoproteins containing the -[Man(GlcNAc)2]Asn-structure. One N-acetyl-D-glucosamine residue remains attached to the protein; the rest of the oligosaccharide is released intact.
Identifier: GO:0033925
Parent terms: is a hydrolase activity, hydrolyzing O-glycosyl compounds
